# o-Chloranil

Organism: Homo sapiens
Source: DSigDB
Evidence: PubChem bioassay activity

Targets (5):
- HNF4A (hepatocyte nuclear factor 4 alpha)
- PLIN5 (perilipin 5)
- NSD2 (nuclear receptor binding SET domain protein 2): AC50_uM 11.2 uM
- ABHD5 (abhydrolase domain containing 5, lysophosphatidic acid acyltransferase)
- WRN (WRN RecQ like helicase): Potency 39.8107 uM
